# CDC37

Organism: Homo sapiens
Source: miEAA, miRTarBase mature

microRNAs (40):
hsa-miR-1228-5p, hsa-miR-1321, hsa-miR-139-3p, hsa-miR-149-3p, hsa-miR-155-5p, hsa-miR-16-5p, hsa-miR-185-5p, hsa-miR-193b-3p, hsa-miR-3135b, hsa-miR-3178, hsa-miR-3200-3p, hsa-miR-330-3p, hsa-miR-421, hsa-miR-4270, hsa-miR-4306, hsa-miR-4441, hsa-miR-4446-3p, hsa-miR-4486, hsa-miR-4492, hsa-miR-4498, hsa-miR-4505, hsa-miR-4524a-3p, hsa-miR-4644, hsa-miR-4693-3p, hsa-miR-4721,
hsa-miR-4728-5p, hsa-miR-4739, hsa-miR-4756-5p, hsa-miR-4790-3p, hsa-miR-5001-5p, hsa-miR-5192, hsa-miR-5787, hsa-miR-615-3p, hsa-miR-6754-5p, hsa-miR-6785-5p, hsa-miR-6883-5p, hsa-miR-7-5p, hsa-miR-7113-5p, hsa-miR-762, hsa-miR-92a-3p
